GO term: tolerance induction
Species: Homo sapiens
Database: Gene Ontology annotations
Description: A process that directly activates any of the steps required for tolerance, a physiologic state in which the immune system does not react destructively against the components of an organism that harbors it or against antigens that are introduced to it.
Identifier: GO:0002507
Parent terms: is a immune system process; part of immune system development
Child terms with annotated genes: tolerance induction dependent upon immune response (7); central tolerance induction (2); tolerance induction to self antigen (2); B cell tolerance induction (1); T cell tolerance induction (2); natural killer cell tolerance induction (3); tolerance induction to lipopolysaccharide (2)
Aspect: biological process
Evidence codes: IDA direct assay; IEA electronic annotation

Genes annotated directly (2):
- AIRE (autoimmune regulator): involved in, IEA
- LILRB4 (leukocyte immunoglobulin like receptor B4): involved in, IDA PMID:18420485; IDA PMID:20935202

Further genes annotated to more specific terms (14):
- ACOD1 (aconitate decarboxylase 1)
- FOXJ1 (forkhead box J1)
- HAVCR2 (hepatitis A virus cellular receptor 2)
- HLA-E (major histocompatibility complex, class I, E)
- HLA-G (major histocompatibility complex, class I, G)
- ICOS (inducible T cell costimulator)
- LGALS9 (galectin 9)
- LYN (LYN proto-oncogene, Src family tyrosine kinase)
- PRDM16 (PR/SET domain 16)
- PSG9 (pregnancy specific beta-1-glycoprotein 9)
- RORC (RAR related orphan receptor C)
- TNFAIP3 (TNF alpha induced protein 3)
- ZBTB16 (zinc finger and BTB domain containing 16)
- ZBTB46 (zinc finger and BTB domain containing 46)
